Organism: Homo sapiens
Source: Harmonizome dataset CCLE Cell Line Gene Expression Profiles
Set type: cell line
Association: gene-cell line associations by differential expression of gene across cell lines
Measurement: gene expression by microarray

High expression (241):
TRIML1, KLHDC10, MSX2, FBXO6, ZMYND10, KLF14, SLC25A12, GSC, EMILIN3, PGP, VAX2, PDGFRL, BMPR1A, SCN2B, ZFP64, DDX3X, HS3ST3B1, GPX7, LMO4, LTK, ZMYM3, TELO2, ARHGDIG, GCAT, GPR156,
MFAP2, FN3K, TAF7L, CYP4X1, IDE, PLBD1, EGFL6, MGC12916, METTL25, CASKIN1, BRWD1-AS1, ENDOG, ARL9, GFRA3, HAUS7, PLK1, WNT8B, FAM43B, CNNM2, MAPK12, KCNK4, MT1M, ATF7IP, SP8, DHH,
HEY1, PALM3, ATP2B1, PIRT, SKIDA1, NLGN3, BCORL1, DELEC1, SMAD6, ATP5IF1, ID3, ACTN3, CUEDC2, ADAM11, GAL3ST3, DPPA4, PIANP, CAND2, ARF5, CLXN, PANK4, MLF2, FRRS1L, BCL7C, TRAPPC3,
PRDM10-DT, COL26A1, BARX1, NANOS3, CYP4Z1, PRPH2, APOBEC3F, TACR3, RGS11, USP35, HAT1, SCN4B, TXNRD3, CIRBP-AS1, OPRK1, EXOG, MTNR1A, SCP2D1, MEST, CEP89, LOC100505555, NPAS1, BOC, IDH1-AS1, DLX1,
CNFN, ZNF879, FLJ20712, SLC25A28, PPP2R5D, CPA1, HLCS, SLC7A10, SALL4, M1AP, ECI2, MRPL37, OPRD1, POU3F3, SPATA33, B3GNT4, LIPF, COMMD1, MTUS1, TMEM52, SEC14L4, CDCA3, SCO2, GTF2H4, TRNAU1AP,
DPCD, OTX2, TFAP2E, NACAD, S1PR5, H4C3, SCUBE2, KLHL22, SNTG1, PACSIN1, SAE1, SH3BGR, DLX2, ABCG8, PLA2G3, SMARCD3, PXDNL, FNDC4, PHF23, ISLR2, TBX5, USP5, ABCG4, ALX3, DPPA2,
MPP2, POLR2E, CARD16, DPH7, LRRC41, WIF1, DLGAP3, PCDHB8, PCM1, USP29, NSD1, TRBV24-1, RBP7, CFAP184, COL2A1, OR1I1, BTBD6, SRRT, ANKRD52, LOC100505835, BRAT1, CRK, GDF3, C2orf80, KCNRG,
NKX2-3, ART5, NKX2-5, ATP4A, TCF25, LIFR-AS1, TXNL1, ZFP2, LOC100506071, ACTC1, A1BG-AS1, GPR173, TBCD, TRIML2, STBD1, AANAT, MRPL16, CERS1, CLPB, FZD5, ECEL1, TRAV12-2, FBXW9, KCTD19, PAPSS2,
PIGZ, TLE2, RAMP2, TNR, RAB42, PPIL6, GAL3ST4, ENTREP3, NDUFB10, BRINP3, POMK, UBXN11, STOX1, TAOK2, IL22RA1, PRDM11, ZNF555, TPGS1, PAFAH1B3, DNAAF10, LRFN3, LKAAEAR1, ADAP2, TIMCC, BRF1,
NT5C3B, TRAV24, GNMT, MAGEL2, SLC27A6, CYP1B1-AS1, UNC45A, SLC25A18, GSTM4, SLC47A1, CCDC102A, ZNF428, NLGN2, LOC440704, ARR3, LOC100507165

Low expression (118):
CDK17, JAK1, RYR3, NMD3, TIGIT, GARIN3, SLC8A2, TRPC6, TBX15, SP140, CCL16, PDILT, C1RL-AS1, NXF5, RICTOR, ORM2, FBRSL1, TTTY10, NEK7, P2RY13, METTL15, PLEKHA8P1, LOC100126784, FAM24B, UTRN,
SERINC3, ATP6V1G3, CNNM1, KLHL8, JPH4, AK9, PARP6, IGHV3-72, PPP3CA, H2BC13, SLC2A13, DHFR2, MED13L, P2RY10, ZBBX, TNP2, H2BC12, MLH1, CYP3A7, CHCHD5, CST1, LINC00113, NR1D2, PVT1, CD96,
HIVEP2, LAMB4, NAB1, TBX10, STK32A, MGAM, POT1, SHC1, NR3C1, LTN1, BPIFA2, SLC35H1, MARF1, TBC1D4, YPEL5, HECW1-IT1, IGF1R, RIMBP2, SYT14, GALNT7, LOC253573, ARMC2, DENND1B, MGC34800, HYAL4,
SRY, MLF1, MTHFSD, LYPLAL1, FAM30A, SLC23A1, SP1, SLC35D3, SUMO4, OR52D1, ZIC5, CUX1, KRTAP4-12, LOC100506016, PPM1A, GPIHBP1, SLC7A11, S100A14, EAF1, SGPP2, HOXA13, CCDC27, NEAT1, CORIN, NAMPT,
C16orf86, ZBTB18, ZSWIM6, EDAR, BABAM2, FAM215A, LINC00526, LDAH, THADA, UGCG, NPR2, LRCH1, JADE3, LELP1, TAX1BP1, PPP1CB, CGA, MFNG

Gene set: MFE296
